# bent bone dysplasia syndrome 2

Organism: Xenopus tropicalis
Source: Alliance of Genome Resources disease annotations
Evidence codes: IEA electronic annotation

A bone remodeling disease characterized by defects in both the axial and appendicular skeleton, with radiographic findings of undermineralized bone and a distinct angulation of the mid femoral shaft that has material basis incompound heterozygous mutation in the LAMA5 gene on chromosome 20q13.

Associated genes (1):
- lama5 (laminin subunit alpha 5): implicated via orthology, IEA based on LAMA5 (Hsa)

Identifier: DOID:0060993
Synonyms: BBDS2
Parent terms: is a autosomal recessive disease; is a Bent Bone Dysplasia Syndrome
